Organism: Rattus norvegicus
Source: Gene Ontology annotations
Aspect: biological process
Evidence codes: IEA electronic annotation; ISO sequence orthology

Genes annotated directly (1):
- Dguok (deoxyguanosine kinase): involved in, IEA; ISO

GO term: dAMP salvage
Any process which produces a dAMP from derivatives of it, without de novo synthesis.
Identifier: GO:0106383
Parent terms: is a dAMP biosynthetic process; is a purine deoxyribonucleotide salvage
